# febrile seizures, familial, 4

Organism: Homo sapiens
Source: GenCC gene-disease validity submissions

Genes (1):
- ADGRV1 (adhesion G protein-coupled receptor V1): limited (autosomal dominant, Ambry Genetics); moderate (autosomal dominant, PanelApp Australia) PMID:29261713 PMID:29266188

Identifier: MONDO:0011443
